Organism: Homo sapiens
Source: DisGeNET, all sources
Class: Mental or Behavioral Dysfunction

Score below 0.1, mostly text-mined (15):
DNASE1L3, SLC6A4, COMT, CYP2D6, AQP2, CNR1, COL4A5, CYP1A2, HSPA4, HTR2B, MAOA, MMP9, ATG5, SLC2A10, STIN2-VNTR

Disease: Ecstasy related disorders
UMLS: C4284120
